Gene list: T-2 TOXIN CTD 00006824
Species: Homo sapiens
Database: Enrichr library DSigDB
Set type: genes related to a drug: targets, kinase assay hits, perturbation signatures and literature links
Resource: http://tanlab.ucdenver.edu/DSigDB/DSigDBv1.0/

Genes (47):
- A2M (alpha-2-macroglobulin)
- ACAN (aggrecan)
- ADAMTS5 (ADAM metallopeptidase with thrombospondin type 1 motif 5)
- ATM (ATM serine/threonine kinase)
- BAX (BCL2 associated X, apoptosis regulator)
- BCL2 (BCL2 apoptosis regulator)
- CASP3 (caspase 3)
- CASP7 (caspase 7)
- CASP9 (caspase 9)
- CD44 (CD44 molecule (IN blood group))
- CFTR (CF transmembrane conductance regulator)
- CHEK2 (checkpoint kinase 2)
- CXCL8 (C-X-C motif chemokine ligand 8)
- CYCS (cytochrome c, somatic)
- CYP19A1 (cytochrome P450 family 19 subfamily A member 1)
- CYP1A1 (cytochrome P450 family 1 subfamily A member 1)
- CYP21A2 (cytochrome P450 family 21 subfamily A member 2)
- EPAS1 (endothelial PAS domain protein 1)
- H2AX (H2A.X variant histone)
- HAS2 (hyaluronan synthase 2)
- HIF1A (hypoxia inducible factor 1 subunit alpha)
- HMGCR (3-hydroxy-3-methylglutaryl-CoA reductase)
- IDH1 (isocitrate dehydrogenase (NADP(+)) 1)
- IL1B (interleukin 1 beta)
- MITF (melanocyte inducing transcription factor)
- MMP1 (matrix metallopeptidase 1)
- MMP13 (matrix metallopeptidase 13)
- NCOA1 (nuclear receptor coactivator 1)
- NCOA2 (nuclear receptor coactivator 2)
- NCOA3 (nuclear receptor coactivator 3)
- NFE2L2 (NFE2 like bZIP transcription factor 2)
- NOD2 (nucleotide binding oligomerization domain containing 2)
- NR0B1 (nuclear receptor subfamily 0 group B member 1)
- NR2E3 (nuclear receptor subfamily 2 group E member 3)
- NR2F2 (nuclear receptor subfamily 2 group F member 2)
- NR5A1 (nuclear receptor subfamily 5 group A member 1)
- NR5A2 (nuclear receptor subfamily 5 group A member 2)
- PAX8 (paired box 8)
- PRNP (prion protein (Kanno blood group))
- RIPK2 (receptor interacting serine/threonine kinase 2)
- SMAD3 (SMAD family member 3)
- TDP1 (tyrosyl-DNA phosphodiesterase 1)
- TIMP1 (TIMP metallopeptidase inhibitor 1)
- TIMP2 (TIMP metallopeptidase inhibitor 2)
- TNF (tumor necrosis factor)
- TNFRSF10B (TNF receptor superfamily member 10b)
- TP53 (tumor protein p53)
